Organism: Homo sapiens
Source: miEAA, NPInter mature

microRNAs (86):
hsa-miR-1184, hsa-miR-1205, hsa-miR-124-3p, hsa-miR-125a-3p, hsa-miR-127-3p, hsa-miR-1298-5p, hsa-miR-1323, hsa-miR-1324, hsa-miR-136-3p, hsa-miR-140-3p, hsa-miR-141-3p, hsa-miR-143-3p, hsa-miR-17-3p, hsa-miR-186-3p, hsa-miR-200a-5p, hsa-miR-2114-3p, hsa-miR-22-3p, hsa-miR-28-3p, hsa-miR-299-3p, hsa-miR-302c-3p, hsa-miR-3074-3p, hsa-miR-3120-3p, hsa-miR-3136-5p, hsa-miR-3158-3p, hsa-miR-323a-3p,
hsa-miR-329-3p, hsa-miR-335-3p, hsa-miR-338-3p, hsa-miR-339-3p, hsa-miR-342-3p, hsa-miR-345-5p, hsa-miR-34c-3p, hsa-miR-361-3p, hsa-miR-362-3p, hsa-miR-362-5p, hsa-miR-370-3p, hsa-miR-374a-3p, hsa-miR-376a-3p, hsa-miR-376b-3p, hsa-miR-376c-3p, hsa-miR-377-3p, hsa-miR-423-5p, hsa-miR-425-5p, hsa-miR-4272, hsa-miR-4282, hsa-miR-4305, hsa-miR-433-3p, hsa-miR-449b-3p, hsa-miR-466, hsa-miR-486-3p,
hsa-miR-487b-3p, hsa-miR-489-3p, hsa-miR-493-3p, hsa-miR-494-3p, hsa-miR-497-3p, hsa-miR-506-3p, hsa-miR-509-3-5p, hsa-miR-509-3p, hsa-miR-513a-3p, hsa-miR-532-3p, hsa-miR-543, hsa-miR-544a, hsa-miR-548a-5p, hsa-miR-548c-3p, hsa-miR-548d-3p, hsa-miR-548h-5p, hsa-miR-548i, hsa-miR-548j-5p, hsa-miR-548k, hsa-miR-548l, hsa-miR-548o-3p, hsa-miR-548w, hsa-miR-548x-3p, hsa-miR-559, hsa-miR-570-3p,
hsa-miR-573, hsa-miR-582-3p, hsa-miR-589-3p, hsa-miR-590-3p, hsa-miR-606, hsa-miR-607, hsa-miR-616-3p, hsa-miR-628-3p, hsa-miR-668-3p, hsa-miR-708-3p, hsa-miR-802

microRNA set: TM2D3
